negative regulation of intrinsic apoptotic signaling pathway in response to hydrogen peroxide (GO:1903751)
Homo sapiens, miEAA, GO Annotations indirect mature

microRNAs (21):
- hsa-miR-424-5p
- hsa-miR-197-3p
- hsa-miR-27a-3p
- hsa-miR-342-3p
- hsa-miR-1180-3p
- hsa-miR-26a-5p
- hsa-miR-222-3p
- hsa-miR-615-3p
- hsa-miR-769-3p
- hsa-miR-186-5p
- hsa-miR-16-5p
- hsa-miR-25-3p
- hsa-miR-17-5p
- hsa-miR-196a-5p
- hsa-miR-331-3p
- hsa-miR-361-3p
- hsa-miR-149-5p
- hsa-miR-27b-3p
- hsa-miR-92a-3p
- hsa-miR-324-5p
- hsa-miR-193b-3p
